PMC8034568-HEP4-5-661-s001.docx-2-Supporting Table S3 Top 100 Differentially Expressed Genes Upon TEAD4 Overexpression In Huh7 Cells TEAD4
Homo sapiens, Enrichr library Rummagene transcription factors

Study: PMC8034568
Set type: gene sets mined from supplementary tables of open-access papers
Resource: https://rummagene.com/

Genes (96):
- ABCC2 (ATP binding cassette subfamily C member 2)
- ADM (adrenomedullin)
- AFAP1 (actin filament associated protein 1)
- AGR2 (anterior gradient 2, protein disulphide isomerase family member)
- AKR1C1 (aldo-keto reductase family 1 member C1)
- AKR1C2 (aldo-keto reductase family 1 member C2)
- AKR1C3 (aldo-keto reductase family 1 member C3)
- AKR1C4 (aldo-keto reductase family 1 member C4)
- ATF7IP2 (activating transcription factor 7 interacting protein 2)
- BAG3 (BAG cochaperone 3)
- CAPN2 (calpain 2)
- CAVIN1 (caveolae associated protein 1)
- CCR4 (C-C motif chemokine receptor 4)
- CCSAP (centriole, cilia and spindle associated protein)
- CDA (cytidine deaminase)
- CDH1 (cadherin 1)
- CHRM4 (cholinergic receptor muscarinic 4)
- CNN1 (calponin 1)
- COL1A1 (collagen type I alpha 1 chain)
- COTL1 (coactosin like F-actin binding protein 1)
- CP (ceruloplasmin)
- CTSF (cathepsin F)
- DHRS2 (dehydrogenase/reductase 2)
- DLG4 (discs large MAGUK scaffold protein 4)
- DNAJA4 (DnaJ heat shock protein family (Hsp40) member A4)
- DNAJB1 (DnaJ heat shock protein family (Hsp40) member B1)
- DUSP6 (dual specificity phosphatase 6)
- EEF1A2 (eukaryotic translation elongation factor 1 alpha 2)
- EMP3 (epithelial membrane protein 3 (MAM blood group))
- ENO3 (enolase 3)
- ENTPD5 (ectonucleoside triphosphate diphosphohydrolase 5)
- FGB (fibrinogen beta chain)
- FOSB (FosB proto-oncogene, AP-1 transcription factor subunit)
- FOXA2 (forkhead box A2)
- FRAT2 (FRAT regulator of Wnt signaling pathway 2)
- GADD45A (growth arrest and DNA damage inducible alpha)
- GATM (glycine amidinotransferase)
- GPX2 (glutathione peroxidase 2)
- HBEGF (heparin binding EGF like growth factor)
- HMGCS2 (3-hydroxy-3-methylglutaryl-CoA synthase 2)
- HNF4A (hepatocyte nuclear factor 4 alpha)
- HOXA5 (homeobox A5)
- HSPA1A (heat shock protein family A (Hsp70) member 1A)
- HSPA1B (heat shock protein family A (Hsp70) member 1B)
- IER3 (immediate early response 3)
- IGDCC3 (immunoglobulin superfamily DCC subclass member 3)
- IGFBP2 (insulin like growth factor binding protein 2)
- IGFBP6 (insulin like growth factor binding protein 6)
- IL6R (interleukin 6 receptor)
- ITLN1 (intelectin 1)
- ITLN2 (intelectin 2)
- JUP (junction plakoglobin)
- KIF17 (kinesin family member 17)
- LGALS1 (galectin 1)
- MAPK8IP2 (mitogen-activated protein kinase 8 interacting protein 2)
- MEIS3 (Meis homeobox 3)
- MEIS3P1 (Meis homeobox 3 pseudogene 1)
- MEIS3P2 (Meis homeobox 3 pseudogene 2)
- MGARP (mitochondria localized glutamic acid rich protein)
- MRC1 (mannose receptor C-type 1)
- MROH1 (maestro heat like repeat family member 1)
- MTTP (microsomal triglyceride transfer protein)
- MYCL (MYCL proto-oncogene, bHLH transcription factor)
- MYCLP1 (MYCL pseudogene 1)
- NEURL3 (neuralized E3 ubiquitin protein ligase 3)
- NEXN (nexilin F-actin binding protein)
- NOTCH1 (notch receptor 1)
- NPPB (natriuretic peptide B)
- OLFML2A (olfactomedin like 2A)
- OSBP2 (oxysterol binding protein 2)
- PDK4 (pyruvate dehydrogenase kinase 4)
- RAB3A (RAB3A, member RAS oncogene family)
- RASA4 (RAS p21 protein activator 4)
- RASA4B (RAS p21 protein activator 4B)
- RND1 (Rho family GTPase 1)
- RTN4RL2 (reticulon 4 receptor like 2)
- SEMA4D (semaphorin 4D)
- SERPINE1 (serpin family E member 1)
- SLC13A5 (solute carrier family 13 member 5)
- SLC25A25 (solute carrier family 25 member 25)
- SLC7A5 (solute carrier family 7 member 5)
- SOD3 (superoxide dismutase 3)
- SULT1E1 (sulfotransferase family 1E member 1)
- SYPL2 (synaptophysin like 2)
- TEAD4 (TEA domain transcription factor 4)
- TNNT1 (troponin T1, slow skeletal type)
- TP53INP2 (tumor protein p53 inducible nuclear protein 2)
- TRPM2 (transient receptor potential cation channel subfamily M member 2)
- TSPAN15 (tetraspanin 15)
- TUBA1A (tubulin alpha 1a)
- TUBA4A (tubulin alpha 4a)
- TUBB3 (tubulin beta 3 class III)
- UNC13D (unc-13 homolog D)
- VGF (VGF nerve growth factor inducible)
- WNT11 (Wnt family member 11)
- ZFAND2A (zinc finger AN1-type containing 2A)
